abolished protein polyubiquitination during cellular response to UV
Schizosaccharomyces pombe, PomBase single-locus phenotype annotations

A cellular process phenotype observed in the vegetative growth phase of the life cycle in which the polyubiquitination of one or more specific proteins, or of specific protein sites, does not occur when the cell is exposed to ultraviolet light.

Identifier: FYPO:0005183
Synonyms: abolished protein polyubiquitination during cellular response to ultraviolet light; abolished protein polyubiquitination during cellular response to UV during vegetative growth; abolished protein polyubiquitylation during cellular response to UV; protein polyubiquitination abolished during cellular response to UV
Parent terms: is a abolished protein polyubiquitination during vegetative growth

Genes whose perturbation gives this phenotype (4):
- cdt2 (WD repeat protein Cdt2): cdt2delta (deletion, Western blot assay) PMID:21493688; cdt2delta (deletion, Western blot assay) PMID:17039252
- rfc1 (DNA replication factor C complex subunit Rfc1): rfc1-44 (amino_acid_insertion, Not assayed or wild type, Western blot assay) PMID:21493688
- ddb1 (protein Ddb1): ddb1delta (deletion, Western blot assay) PMID:17039252
- pcn1 (DNA polymerase delta processivity factor): pcn1-3 (amino_acid_mutation, Not assayed or wild type, Western blot assay) PMID:21493688
